nucleoside diphosphate metabolic process
Mus musculus, miEAA, miRPathDB GO Biological process mature

microRNAs (1):
mmu-miR-2861
